Organism: Homo sapiens
Source: Gene Ontology annotations
Aspect: biological process
Evidence codes: TAS traceable author statement

Genes annotated directly (1):
- KIT (KIT proto-oncogene, receptor tyrosine kinase): involved in, TAS PMID:21057534

GO term: mast cell proliferation
The expansion of a mast cell population by cell division.
Identifier: GO:0070662
Parent terms: is a leukocyte proliferation
